Organism: Drosophila melanogaster
Source: Gene Ontology annotations
Aspect: biological process
Evidence codes: IMP mutant phenotype

Genes annotated directly (1):
- Prosap (prosap): involved in, IMP PMID:27225771

GO term: regulation of non-canonical Wnt signaling pathway
Any process that modulates the frequency, rate or extent of non-canonical Wnt signaling pathway.
Identifier: GO:2000050
Synonyms: regulation of beta-catenin-independent Wnt receptor signaling pathway; regulation of non-canonical Wnt receptor signaling pathway; regulation of non-canonical Wnt receptor signalling pathway; regulation of non-canonical Wnt-activated signaling pathway
Parent terms: is a regulation of Wnt signaling pathway
Regulates: regulates non-canonical Wnt signaling pathway
